Organism: Homo sapiens
Source: DSigDB
Evidence: PubChem bioassay activity

Targets (10):
- ALDH1A1 (aldehyde dehydrogenase 1 family member A1): Potency 25.1189 uM
- CYP3A4 (cytochrome P450 family 3 subfamily A member 4): Potency 12.5893 uM
- DRD1 (dopamine receptor D1)
- NFE2L2 (NFE2 like bZIP transcription factor 2): Ratio Potency (uM) 18.8322 uM
- NPY1R (neuropeptide Y receptor Y1)
- NPY2R (neuropeptide Y receptor Y2)
- NR5A1 (nuclear receptor subfamily 5 group A member 1)
- NR5A2 (nuclear receptor subfamily 5 group A member 2)
- TDP1 (tyrosyl-DNA phosphodiesterase 1): Potency 16.3601 uM
- TSHR (thyroid stimulating hormone receptor): Potency 25.1189 uM

Compound: cilostazol
